TMCO3
Homo sapiens, miEAA, NPInter mature

microRNAs (12):
hsa-miR-133b, hsa-miR-181a-3p, hsa-miR-181b-5p, hsa-miR-181c-3p, hsa-miR-181d-5p, hsa-miR-326, hsa-miR-330-3p, hsa-miR-421, hsa-miR-593-3p, hsa-miR-606, hsa-miR-888-3p, hsa-miR-934
